# regulation of nuclear-transcribed mRNA catabolic process, nonsense-mediated decay (GO:2000622)

Organism: Homo sapiens
Source: miEAA, GO Annotations indirect mature

microRNAs (114):
- hsa-let-7a-5p
- hsa-let-7b-5p
- hsa-let-7c-5p
- hsa-let-7d-5p
- hsa-let-7e-5p
- hsa-let-7f-5p
- hsa-let-7g-5p
- hsa-let-7i-5p
- hsa-miR-1233-5p
- hsa-miR-124-3p
- hsa-miR-125b-5p
- hsa-miR-1270
- hsa-miR-1273h-5p
- hsa-miR-1278
- hsa-miR-128-3p
- hsa-miR-136-5p
- hsa-miR-139-3p
- hsa-miR-142-5p
- hsa-miR-144-3p
- hsa-miR-148b-3p
- hsa-miR-149-3p
- hsa-miR-182-5p
- hsa-miR-183-5p
- hsa-miR-186-5p
- hsa-miR-188-5p
- hsa-miR-18a-3p
- hsa-miR-193b-3p
- hsa-miR-200c-5p
- hsa-miR-202-3p
- hsa-miR-20a-5p
- hsa-miR-219a-2-3p
- hsa-miR-219b-3p
- hsa-miR-222-3p
- hsa-miR-26b-5p
- hsa-miR-30b-3p
- hsa-miR-30c-1-3p
- hsa-miR-30c-2-3p
- hsa-miR-3115
- hsa-miR-3150a-5p
- hsa-miR-3150b-3p
- hsa-miR-3150b-5p
- hsa-miR-3153
- hsa-miR-324-3p
- hsa-miR-331-3p
- hsa-miR-340-5p
- hsa-miR-3606-3p
- hsa-miR-3622b-5p
- hsa-miR-3664-5p
- hsa-miR-3689a-3p
- hsa-miR-3689b-3p
- hsa-miR-3689c
- hsa-miR-378a-3p
- hsa-miR-3929
- hsa-miR-3976
- hsa-miR-425-5p
- hsa-miR-4454
- hsa-miR-4458
- hsa-miR-4478
- hsa-miR-4500
- hsa-miR-4524a-3p
- hsa-miR-4531
- hsa-miR-4645-3p
- hsa-miR-4668-5p
- hsa-miR-4714-5p
- hsa-miR-4728-5p
- hsa-miR-4784
- hsa-miR-484
- hsa-miR-485-5p
- hsa-miR-513a-3p
- hsa-miR-513c-3p
- hsa-miR-514a-5p
- hsa-miR-518a-3p
- hsa-miR-518b
- hsa-miR-518c-3p
- hsa-miR-518d-3p
- hsa-miR-518f-3p
- hsa-miR-5197-5p
- hsa-miR-548u
- hsa-miR-550a-3p
- hsa-miR-550b-3p
- hsa-miR-5590-3p
- hsa-miR-561-3p
- hsa-miR-593-5p
- hsa-miR-6124
- hsa-miR-615-3p
- hsa-miR-620
- hsa-miR-665
- hsa-miR-6729-3p
- hsa-miR-6733-5p
- hsa-miR-6739-5p
- hsa-miR-6778-5p
- hsa-miR-6779-5p
- hsa-miR-6780a-5p
- hsa-miR-6785-5p
- hsa-miR-6788-5p
- hsa-miR-6799-5p
- hsa-miR-6866-3p
- hsa-miR-6871-5p
- hsa-miR-6883-5p
- hsa-miR-6884-5p
- hsa-miR-6888-5p
- hsa-miR-7106-5p
- hsa-miR-7160-5p
- hsa-miR-7161-5p
- hsa-miR-7162-3p
- hsa-miR-744-5p
- hsa-miR-765
- hsa-miR-8087
- hsa-miR-877-3p
- hsa-miR-877-5p
- hsa-miR-887-5p
- hsa-miR-92b-3p
- hsa-miR-98-5p
- hsa-miR-99b-5p
